Motor Cortex-cross-species cluster-Vip+ GABAergic Neuron 2
Homo sapiens, Enrichr library Azimuth 2023

Set type: marker genes of a cell type
Resource: https://azimuth.hubmapconsortium.org/

Genes (9):
- PPP1R1C (protein phosphatase 1 regulatory inhibitor subunit 1C)
- DCC (DCC netrin 1 receptor)
- NPR3 (natriuretic peptide receptor 3)
- GRIN2A (glutamate ionotropic receptor NMDA type subunit 2A)
- TAC3 (tachykinin precursor 3)
- CHRNA2 (cholinergic receptor nicotinic alpha 2 subunit)
- CDH20 (cadherin 20)
- CALB2 (calbindin 2)
- NRXN1 (neurexin 1)
